Transcription factor: HDAC11 (histone deacetylase 11)
Species: Homo sapiens
Database: TFLink, small- and large-scale evidence

Targets (5):
- TNF (tumor necrosis factor)
- IL17A (interleukin 17A)
- IL10 (interleukin 10)
- TNFSF4 (TNF superfamily member 4)
- MYC (MYC proto-oncogene, bHLH transcription factor)
